Organism: Homo sapiens
Source: Enrichr library DepMap WG CRISPR Screens Broad CellLines 2019
Set type: genes whose CRISPR knockout reduces the fitness of a cancer cell line
Resource: https://depmap.org/

Genes (256):
WHAMM, ACD, TBC1D29P, TAF4, TRIP12, RRAGA, SGPP1, RPL22L1, SLBP, HDAC2, PEF1, CDIN1, H2BC10, CTDSP2, SLC16A5, LTBP3, DOCK6, TROAP, PPP1CC, KRT6A, ABHD17A, H3-5, SMG8, ACACA, NAGLU,
KRTAP2-4, E2F3, SETD1B, FGD5, H2BC5, NXT1, DROSHA, RNF103, TMEM127, IFNLR1, TPPP, EXOC2, RANBP1, MDM2, SEC24A, MAPRE1, RBIS, EPC2, KIF18B, SPDYE1, HK2, DNAJB11, PARN, ADAMTS7, SMUG1,
UBE2Z, HCRTR1, VKORC1L1, SUPT20H, CENPP, MIB1, LSM10, BET1, BRPF1, DGCR8, VPS37C, ZC3H10, BRD2, MAPKAP1, OGFR, TFAP4, PRAMEF5, UBE3D, TREML2, CCDC144NL, CTU1, TBC1D3F, CBLN1, MINDY2, SLC4A5,
TBL1XR1, C17orf58, TSC22D2, RREB1, MYCBP, CCDC137, TAF13, MYO18A, TYMS, HNRNPCL1, TADA2B, ZNF629, GOLGA6B, H4C12, OR10H1, ZC3H11A, SRD5A3, APC, SLX9, CSH2, OSBP, H2BC3, ZNF622, TAF12, SLC39A10,
MBTD1, P3H4, OGFOD1, LIN54, SDF2, SEC24C, EPC1, CCP110, ZNF335, ZNF593, DDN, SP2, NEUROD1, ATXN7L3, DCAF6, H3-3B, H2BC15, CEP97, ABT1, SSB, PDCD6IP, CHRND, MTF2, SPICE1, OR1E2,
CEP55, TRIM49C, H2BC18, OR4N2, CHD1, CCND2, CLK2, WRAP73, GOLGA6D, CD2BP2, MTRNR2L1, NPIPA5, LTB4R2, AMD1, CR1L, SMARCA5, AHCYL1, ZNF69, BRD1, CEP68, UPF3A, PTTG1, IRS2, KMT2D, TADA1,
KRTAP9-8, MZF1, GOLGA6L6, FIS1, LAMTOR1, PCGF3, OR10C1, OTX1, DNAJA1, SERF2, GOLGA6L10, VPS54, CTAGE9, NUFIP1, TRABD, NSMCE4A, PRP4K, POLR1G, MOK, KNTC1, PUM3, SET, MDM4, RBM4, PRSS50,
RFWD3, KRTAP10-1, CYP4F11, KRTAP21-1, STN1, ENSA, LCN10, TSLIG1, USP21, CTC1, ECT2L, HIF1AN, NUP50, NUP37, H2BC21, HSPA8, LYZL4, NBPF15, SLC2A1, WBP1L, TSSK4, ANKRD11, SGPL1, FOXM1, SUDS3,
SLC16A1, PHC2, GABPB1, PSMF1, RFC1, COIL, CCDC78, TAF6L, OR5H1, H2AC18, CPAMD8, USP17L5, TEPSIN, BRIP1, CTBP2, YTHDF2, HLX, TBR1, KLHDC8A, SLC35G6, OR10H2, DHFR2, PACS2, NIPBL, LCE1E,
CYFIP1, C19orf25, LSM14A, RPP25L, CEP135, UGT2B11, TBP, TAF5L, DND1, MXRA7, TRIP6, ESPN, CDK8, IER3IP1, KRTAP4-7, OTX2, EGLN2, CEP295, TAF3, ZFR, CIT, KRTAP10-9, PTAR1, PTMA, PGBDF,
SMAGP, KRT16, KRTAP10-11, CEACAM6, PSME2, COXFA4

Set: D341 Med
